Organism: Homo sapiens
Source: Enrichr library ARCHS4 TFs Coexp
Set type: genes whose expression correlates most with the named gene across public RNA-seq samples
Resource: http://amp.pharm.mssm.edu/archs4

Genes (299):
ABC14-864958H18.2, ABI2, AC004953.1, AC005776.1, AC007365.4, AC008565.1, AC011155.1, AC068134.10, AC090774.2, AC105402.2, ACTG1P17, ADAM20P1, AF277315.13, AGBL1, AL353662.1, ALLC, ANKDD1A, ANKRD31, ANKRD6, AP000347.4, AP3M1, ARK2C, ATAT1, BAZ1B, BBS2,
BCLAF1P1, BEND5, BOC, BTBD17, C14orf93, C17orf67, C5AR2, C8orf34, C8orf58, CAMKMT, CAMSAP1, CBX1P1, CBX5, CCDC34, CCDC42, CCDC74A, CCDC77, CCNJ, CDH12P2, CDH12P4, CDH2, CDH20, CEP55, CEP78, CEP89,
CHD7, CIMIP5, CNN3, COL11A1, CTA-276O3.4, CTC-260E6.2, CTC-359D24.3, CTD-2026D20.3, CTD-2218G20.1, CTD-2517O10.5, CTD-3214H19.12, CXADRP2, DCC, DDAH2, DENND1A, DENND6B, DHRS7B, DLK1, DNAAF4, DPYSL4, DYDC1, EEF1GP7, EFNB1, EFR3B, EMX2,
ENAH, ENPP7P12, EPHA4, EPHB1, ESF1, FAM106A, FAM133CP, FAM227A, FAM86B3P, FEZF1, FEZF2, FGF18, FOXG1, FSCN2, FSD1, FZD3, GALNT9, GDF11, GDPD1, GJD2, GNG4, GOLM2P1, GPC2, GS1-531I17.3, HES5,
HMGB1P10, HMGB1P5, HMGN2P46, HNRNPA1P40, HSD17B7P2, IFT38, IFT81, IGF2BP2, IGFBP2, IL17RD, IRX2-DT, ISLR2, JAM3, KIAA0753, KIAA1549, KRABD5, LEMD1, LENG9, LHX2, LPAL2, LRRC74BNL, MACIR, MACROH2A2, MAGEB10, MAGED4,
MAGED4B, MCMDC2, MDFI, MDK, MECOM, MEOX1, METRN, METTL2B, MEX3A, MFSD2B, MFSD8, MIIP, MMAB, MOXD1, MPPED2, MTRNR2L12, NAPG, NDN, NELL2, NHS, NICOL1, NINL, NIPSNAP1, NOS2P3, NR2C1,
NSMCE4A, OR7E13P, PAX3, PAX7, PCDH11Y, PCDHA10, PCDHA12, PCDHA8, PGAM1P9, PHF14, PIERCE1, PLA2G3, PLEKHD1, PNISR, POLR3E, POU1F1, POU3F3, PPDPF, PRAF2, PRDM16, PTH2, RAD17, RARS1P1, RCN1, RCN2,
REC8, RIC3, RNF122, RNFT2, RO60, RORB, RP1-228H13.2, RP1-91J24.1, RP11-1046B16.1, RP11-124L9.1, RP11-1396O13.1, RP11-15H20.8, RP11-179A10.2, RP11-195C7.2, RP11-270M14.1, RP11-296O14.1, RP11-2C24.5, RP11-310H4.6, RP11-321C24.4, RP11-325O24.5, RP11-335E14.1, RP11-343C2.9, RP11-34P1.2, RP11-383G10.3, RP11-384C12.1,
RP11-397E7.1, RP11-420C9.1, RP11-420K10.1, RP11-492D6.3, RP11-49K24.9, RP11-517P14.7, RP11-708L7.9, RP11-730B22.1, RP11-761N21.2, RP11-83M16.1, RP11-94D20.1, RP4-535B20.2, RP4-635A23.3, RP5-1052M9.1, RP5-1174J21.1, RPAIN, RPGRIP1L, RPL13, RPL21P120, RPL21P126, RPL21P13, RPL21P2, RPL21P40, RPL31P61, RPL39P38,
RPL3P4, RPS15AP11, RPS15AP3, RPS15AP38, RPS15AP40, RPS21P4, RPS27P14, RPS27P23, RSKR, SANBR, SDR16C6P, SEPTIN14P8, SIX5, SLC25A41, SLC2A12, SLIT2, SMOC1, SOX1, SOX11, SP8, SPATA9, SPRY1, SRGAP3, SRPK2P1, SRSF12,
SRY, ST6GALNAC5, STARD4, STK3, STMP1, TAS2R4, TCEAL4, TCTN1, TLCD5, TLE4, TLL2, TMEM114, TMEM161B, TMEM221, TMEM232, TMSB15A, TPM1, TRAV1-1, TSPAN18, TSPAN3, TSPYL3, TTC3, TTYH1, UBE2Q2P2, VPS28,
WASF1, WFIKKN1, WNT7B, WNT9B, ZC3H13, ZCCHC12, ZFHX2, ZFP1, ZFP82, ZIC1, ZIC2, ZIC3, ZIC4, ZMAT1, ZNF219, ZNF33B, ZNF397, ZNF521, ZNF542P, ZNF669, ZNF674, ZNF763, ZNF773, ZNF84

Set: VAX1 human tf ARCHS4 coexpression
